myeloid dendritic cell
Homo sapiens, Harmonizome dataset TISSUES Text-mining Tissue Protein Expression Evidence Scores

The most common division of dendritic cells is myeloid versus plasmacytoid. The myeloid dendritic cells are developed from myeloid precursors and are most similar to monocytes. They are made up of at least two subsets: 1. the more common mDC-1, which is a major stimulator of T cells and 2. the extremely rare mDC-2, which may have a function in fighting wound infection. They secrete IL-12. (BRENDA Tissue and Enzyme Source Ontology, BTO_0004721)

Set type: tissue
Association: protein-tissue associations from automated text-mining of biomedical literature
Measurement: association by text-mining

Genes (191):
CD1C, CD86, CD83, CLEC4C, TLR7, TLR9, CD80, CD40, TLR3, CD4, ADAM22, MDC1, IFNA1, TLR8, TSLP, TLR4, CD209, MYD88, CCR7, DDX41, RIGI, TICAM1, CSF2, TLR2, CRLF2,
CD276, LAMP3, CD300E, CD1D, FOXP3, IRF3, DHX33, CLEC9A, ITGAM, IL10, CCR5, TNF, CCL20, CCL19, TLR1, CD207, IRF7, CXCL10, FSCN3, MAVS, CD40LG, FSCN2, RARRES2, FLT3, CD33,
NCAM1, IL4, IFNL1, CCL21, CD68, DCT, FSCN1, CCR6, CCL17, STING1, FER, ICAM3, CCL22, TNFSF4, OAS3, CCL4, NRP1, WDR5, ADGRE3, LILRB1, CMKLR1, ADGRE1, CD69, LMNA, SNX3,
CD34, CXCL6, SNX5, IFNAR1, SPPL2A, PTPRG, CCL3, TYROBP, LILRA4, DEFB103A, IFNB1, GATA3, MID1, ITGAE, DEFB103B, TNFSF10, DHX15, MRC1, TGFB1, IDO1, IL1B, CD200R1, MX1, HLA-B, HLA-C,
APOBEC3G, LY75, PDCD1LG2, IL23A, CD274, RELB, CXCL12, CTSS, IL6, CCL2, LILRA2, SERF1A, SERF1B, TLR5, SLAMF1, ICAM1, CD101, CXCL3, IFNL3, SPI1, KIR2DS4, TNFSF13B, IFIT3, CCRL2, CD300LF,
IL27, IL17A, CD19, NCR1, BST2, CD46, TBX21, IL13RA1, MTOR, ADGRE2, LGALS9, ISG20, STAT1, SIGLEC8, OSTC, NSL1, IL7R, LY96, DOCK2, CD2BP2, ISG15, LILRB2, CD1B, CTLA4, TANK,
DOCK5, KLRD1, IFNAR2, MMP12, STAT2, CCR1, LILRP1, TLR6, CLEC7A, STAC, CSF2RA, CD74, VIL1, TNFRSF1B, CLEC4A, TRIM5, THBD, BDP1, CD200, CCL5, LIM2, IFIH1, PRF1, CXCR3, FCN1,
SIGLEC7, IL13, HLA-E, LILRA6, IFIT2, PRNP, GZMB, CYP4F3, HLA-G, XCR1, TECR, CD52, CCR3, NELFCD, FGG, C5AR2
